Organism: Xenopus laevis
Source: Alliance of Genome Resources disease annotations
Evidence codes: IEA electronic annotation

Associated genes (7):
- gck.L (glucokinase (hexokinase 4) L homeolog): implicated via orthology, IEA based on GCK (Hsa)
- gck.S (glucokinase (hexokinase 4) S homeolog): implicated via orthology, IEA based on GCK (Hsa)
- ins.L (insulin L homeolog): implicated via orthology, IEA based on INS (Hsa)
- ins.S (insulin S homeolog): implicated via orthology, IEA based on INS (Hsa)
- kcnj11.L (potassium inwardly rectifying channel subfamily J member 11 L homeolog): implicated via orthology, IEA based on KCNJ11 (Hsa)
- kcnj11.S (potassium inwardly rectifying channel subfamily J member 11 S homeolog): implicated via orthology, IEA based on KCNJ11 (Hsa)
- ptf1a.L (pancreas associated transcription factor 1a L homeolog): implicated via orthology, IEA based on PTF1A (Hsa)

Disease: permanent neonatal diabetes mellitus
A neonatal diabetes that has material basis in homozygous mutation in the glucokinase gene (GCK), heterozygous mutation in the KCNJ11 and INS genes, or by heterozygous or homozygous mutation in the ABCC8 gene.
Identifier: DOID:0060639
Synonyms: PDMI; permanent diabetes mellitus, of infancy; permanent neonatal diabetes mellitus (PNDM); PNDM
Parent terms: is a autosomal dominant disease; is a autosomal recessive disease; is a neonatal diabetes mellitus
